negative regulation of cell differentiation
Canis lupus familiaris, Gene Ontology annotations

Any process that stops, prevents, or reduces the frequency, rate or extent of cell differentiation.

Identifier: GO:0045596
Synonyms: down regulation of cell differentiation; down-regulation of cell differentiation; downregulation of cell differentiation
Parent terms: is a regulation of cell differentiation; is a negative regulation of cellular process; is a negative regulation of developmental process
Regulates: negatively regulates cell differentiation
Child terms with annotated genes: negative regulation of cell fate commitment (8); negative regulation of epithelial to mesenchymal transition (22); negative regulation of cell development (94); negative regulation of macrophage derived foam cell differentiation (4); negative regulation of epithelial cell differentiation (16); negative regulation of chondrocyte differentiation (9); negative regulation of fat cell differentiation (21); negative regulation of myeloid cell differentiation (37); negative regulation of myoblast differentiation (12); negative regulation of neuron differentiation (19); negative regulation of osteoblast differentiation (27); maintenance of animal organ identity (3); negative regulation of muscle cell differentiation (20); negative regulation of hematopoietic progenitor cell differentiation (5); negative regulation of endodermal cell differentiation (1); negative regulation of myofibroblast differentiation (2); negative regulation of cardiocyte differentiation (5); negative regulation of mesodermal cell differentiation (2); negative regulation of stem cell differentiation (11); negative regulation of skeletal muscle cell differentiation (4)
Aspect: biological process
Evidence codes: IEA electronic annotation

Genes annotated directly: involved in, IEA (16):
ANP32B, DLK1, DSP, HES5, JAG1, LOC102152602, MIR448, NOG, OVOL2, OVOL3, POU4F2, PRAME, TENT5C, TGFB1, TWIST1, WNT1

Further genes annotated to more specific terms (239):
GDF3, DNMT1, SRA1, RAPGEF2, ZFPM2, GPER1, CHRD, TWIST2, KAT8, PTGR3, FSTL3, CRP, PRMT1, GPR137, RC3H1, MAP2, RFLNA, DDIT3, BMP4, ATOH1, TMEM176B, PDCD4, S1PR3, CDK5RAP2, MSTN,
HEY2, STAT5A, CITED1, FOXO4, ADGRV1, SOCS5, FOXJ2, CCL3, E2F1, PRICKLE1, DTX1, LRRC17, NFE2L2, LEO1, CTLA4, TUNAR, LAG3, ZBTB16, ZEB1, LHX2, ITGAV, IHH, LOC100682666, ULK2, EPHA7,
REST, APPL2, LOXL3, NELFB, EGFR, FERMT2, TMEM131L, CD69, ERFE, MAFB, ZNF750, HEY1, PTK2B, TNF, TMEM53, FRS2, MMP9, NR1D1, CAV3, KLF13, SKI, CCN4, GDI1, TCTA, DSG2,
PKP2, MYOCD, BMP7, RTN4, LBH, TMEM119, ANXA1, FLCN, FOXJ1, ANKRD2, IL4, B2M, EPHA4, BHLHE41, GDF5, RFLNB, RIOX1, HOXA5, MEIS1, TCF15, ZFP36L1, FBXO11, HOOK3, ZFP36, PTPRS,
NBR1, ASCL2, HOXB8, FGF23, EDNRB, GPR137B, TGFB2, TCF23, NOCT, ABCA5, ZBED6, CLEC12A, MSX1, EXTL3, TBX21, EREG, PCM1, HMGB1, SIX3, WNT3A, LRP4, GPS2, GSK3A, EFNB3, MESP1,
GREM1, SRSF6, IL17D, HOXA7, GPR55, SPSB3, ZFPM1, VASN, APPBP2, SIX4, IGDCC4, PCID2, TMEM98, SMURF1, EPHB1, PTBP1, CTR9, GLI3, NFKBIA, CCDC85B, NPHP3, GSK3B, GLIS1, SOX9, NFATC3,
SORL1, WNT5A, DLX1, NFATC1, FOXE3, INPP5D, ADAMTS12, MT-III, MAD2L2, FBXW7, FOXA1, SFRP1, ULK1, ARHGEF2, F2, PRTG, OSR1, DIXDC1, WEE2, TMEM176A, TRPV4, SOX4, QKI, DIP2B, LIMD1,
SPRED1, SNAI2, SEMA3G, RHOB, LDB1, VEGFC, NKX3-2, PTEN, IL2, ZBTB7B, TMEM182, HSPA9, SLC7A10, LRP3, CTNNB1, FOXA2, TRIB3, FOXP3, RARA, ID3, CALR, MYC, CNTFR, JAK3, TMEM178A,
HOXA9, CDK6, FBN1, RC3H2, IPO7, SHOC2, SMAD7, ID2, SMAD4, YAP1, SFRP2, SDHAF2, CDKL3, NFATC2, TNFAIP6, PAF1, SMAD6, MEIS2, TRIM6, ENPP1, MED1, USF3, C1QC, DAAM2, TP53INP1,
CNTN4, SPRED2, ASCL1, DPYSL5, DKK1, WWTR1, LRP5, IRF1, TRIB2, SOX11, NOTCH1, PPP2CA, IL17RD, TRIM11
